TAGLN (Homo sapiens): relations recorded in curated interaction databases

TAGLN interacts with AARS1 (IntAct) [PMID 32774160]; ACAA2 (BioGRID) [PMID 26344197]; ACD (IntAct/BioGRID) [PMID 21044950]; ACLY (IntAct) [PMID 32774160]; ACTA1 (BioGRID/HPRD) [PMID 11053353]; ADK (BioGRID) [PMID 35831314]; ADRM1 (IntAct) [PMID 32774160]; AGR2 (IntAct) [PMID 17353931]; AHSA1 (IntAct) [PMID 32774160]; AIF1L (BioGRID) [PMID 35831314]; AK4 (IntAct) [PMID 32774160]; ALDOA (BioGRID) [PMID 26344197]; ALDOC (BioGRID) [PMID 26344197]; ANTXR1 (IntAct) [PMID 32774160]; API5 (IntAct) [PMID 32774160]; APMAP (IntAct) [PMID 32774160]; ARF3 (IntAct) [PMID 32774160]; ARL16 (BioGRID) [PMID 33961781]; ATP2A2 (IntAct) [PMID 32774160]; ATP5F1D (IntAct) [PMID 32774160]; ATP6V1E1 (IntAct) [PMID 32774160]; ATXN2L (IntAct) [PMID 32774160]; AZGP1 (IntAct) [PMID 32774160]; BAG3 (IntAct/BioGRID) [PMID 23824909, 32774160]; BANF1 (IntAct) [PMID 32774160].
TAGLN interacts with BRI3BP (IntAct) [PMID 32774160]; C2orf49 (IntAct) [PMID 32774160]; CCT4 (IntAct) [PMID 32774160]; CDC42 (BioGRID) [PMID 31871319]; CDC73 (IntAct) [PMID 32774160]; CDK2 (IntAct) [PMID 32774160]; CDK9 (IntAct) [PMID 32774160]; CDKN1B (BioGRID) [PMID 33961781]; CFL1 (IntAct/BioGRID) [PMID 17353931]; CFTR (IntAct) [PMID 29924966]; CLIC1 (IntAct) [PMID 32774160]; CNBP (IntAct) [PMID 32774160]; CNOT3 (IntAct) [PMID 32774160]; CNOT7 (IntAct) [PMID 32774160]; COA3 (IntAct) [PMID 32774160]; COPB1 (IntAct) [PMID 32774160]; COPS7A (IntAct) [PMID 32774160]; CRYZ (IntAct) [PMID 32774160]; CS (IntAct) [PMID 32774160]; CSNK2A2 (IntAct) [PMID 32774160]; CST1 (IntAct) [PMID 32774160]; CUL1 (IntAct) [PMID 32774160]; DAZAP1 (IntAct) [PMID 32774160]; DCTN2 (IntAct) [PMID 32774160]; DHX30 (IntAct) [PMID 32774160].
TAGLN interacts with DNAH5 (IntAct) [PMID 32774160]; DNAJB4 (IntAct) [PMID 32774160]; DSG1 (IntAct) [PMID 32774160]; DUSP3 (BioGRID) [PMID 35831314]; DUSP6 (BioGRID) [PMID 25515236]; DUT (IntAct) [PMID 32774160]; DVL3 (IntAct) [PMID 32774160]; DYNC1LI2 (IntAct) [PMID 32774160]; EEF1E1 (IntAct) [PMID 32774160]; EEF2 (BioGRID) [PMID 26344197]; EFTUD2 (IntAct) [PMID 32774160]; EIF1AX (IntAct) [PMID 32774160]; EIF2S3B (IntAct) [PMID 32774160]; EIF3C (IntAct) [PMID 32774160]; EIF3E (IntAct) [PMID 32774160]; EIF3K (IntAct) [PMID 32774160]; EIF3L (IntAct) [PMID 32774160]; ELOB (IntAct) [PMID 32774160]; ENO1 (BioGRID) [PMID 26344197]; ENO2 (BioGRID) [PMID 26344197]; ENO3 (BioGRID) [PMID 26344197]; ENY2 (IntAct) [PMID 32774160]; EPRS1 (IntAct) [PMID 32774160]; ERP29 (IntAct) [PMID 32774160]; ETFA (BioGRID) [PMID 35831314].
TAGLN interacts with EWSR1 (IntAct) [PMID 32774160]; EXOSC4 (IntAct) [PMID 32774160]; EXOSC6 (IntAct) [PMID 32774160]; FABP3 (BioGRID) [PMID 26344197]; FABP5 (BioGRID) [PMID 26344197]; FABP7 (BioGRID) [PMID 26344197]; FDPS (IntAct) [PMID 32774160]; FEN1 (IntAct) [PMID 32774160]; FKBP1A (BioGRID) [PMID 26344197]; FKBP1B (BioGRID) [PMID 26344197]; FKBP2 (BioGRID) [PMID 26344197]; FKBP4 (IntAct) [PMID 32774160]; FLOT2 (IntAct) [PMID 32774160]; GDF15 (IntAct) [PMID 32774160]; GDI2 (IntAct) [PMID 32774160]; GIPC1 (IntAct/BioGRID) [PMID 17353931]; GLRX (IntAct) [PMID 32774160]; GLS (IntAct) [PMID 32774160]; GOLPH3 (IntAct) [PMID 32774160]; GORASP2 (IntAct/BioGRID) [PMID 32296183]; GPX4 (BioGRID) [PMID 26344197]; GSTO1 (BioGRID) [PMID 26344197]; GTF2E2 (IntAct) [PMID 32774160]; H2AZ2 (IntAct) [PMID 32774160]; HCFC1 (IntAct) [PMID 32774160].
TAGLN interacts with HDGF (IntAct) [PMID 32774160]; HINT1 (BioGRID) [PMID 26344197]; HMGA2 (IntAct) [PMID 32774160]; HP1BP3 (IntAct) [PMID 32774160]; HSD17B10 (IntAct/BioGRID) [PMID 26344197, 32774160]; HSD17B4 (IntAct) [PMID 32774160]; HSPA1A (BioGRID) [PMID 32687490]; HSPA1B (BioGRID) [PMID 32687490]; HSPA7 (BioGRID) [PMID 32687490]; HSPE1 (BioGRID) [PMID 26344197]; HYOU1 (IntAct) [PMID 32774160]; IDH2 (IntAct) [PMID 32774160]; IFIT1 (IntAct) [PMID 32774160]; IFIT3 (IntAct) [PMID 32774160]; IGF1R (IntAct) [PMID 22245152]; IMPA1 (IntAct) [PMID 32774160]; ISG15 (IntAct/BioGRID) [PMID 16009940, 32774160]; JAK1 (BioGRID) [PMID 22798525]; KARS1 (IntAct) [PMID 32774160]; KPNA1 (IntAct) [PMID 32774160]; KRR1 (IntAct) [PMID 32774160]; LAMP2 (IntAct) [PMID 32774160]; LANCL1 (IntAct) [PMID 32774160]; LCP1 (IntAct) [PMID 32774160]; LSM1 (IntAct) [PMID 32774160].
TAGLN interacts with LSM14A (IntAct) [PMID 32774160]; MAIP1 (IntAct) [PMID 32774160]; MAPT (IntAct) [PMID 35063084]; MAVS (IntAct) [PMID 32774160]; MKRN2 (IntAct) [PMID 32774160]; MLH1 (IntAct) [PMID 20706999]; MRPL50 (IntAct) [PMID 32774160]; MRPL53 (BioGRID) [PMID 22939629]; MRPS23 (IntAct) [PMID 32774160]; MRPS27 (IntAct) [PMID 32774160]; MRPS31 (IntAct) [PMID 32774160]; MRPS35 (IntAct) [PMID 32774160]; MSX2 (BioGRID) [PMID 35356984]; MTDH (IntAct) [PMID 32774160]; MYL6B (IntAct) [PMID 32774160]; NAPA (IntAct) [PMID 32774160]; NCF1 (BioGRID) [PMID 22798525]; NCLN (IntAct) [PMID 32774160]; NDUFA13 (IntAct) [PMID 32774160]; NDUFA5 (IntAct) [PMID 32774160]; NDUFA7 (BioGRID) [PMID 22939629]; NDUFAF2 (IntAct) [PMID 32774160]; NDUFAF3 (IntAct) [PMID 32774160]; NFS1 (IntAct) [PMID 32774160]; NIPSNAP1 (IntAct) [PMID 32774160].
TAGLN interacts with NME2 (BioGRID) [PMID 26344197]; NOMO2 (IntAct) [PMID 32774160]; NONO (IntAct) [PMID 32774160]; NUMB (IntAct) [PMID 32774160]; NUTF2 (BioGRID) [PMID 26344197]; PA2G4 (IntAct) [PMID 32774160]; PACSIN2 (IntAct) [PMID 32774160]; PARK7 (IntAct) [PMID 32774160]; PARP1 (IntAct/BioGRID) [PMID 32774160, 35013556]; PAXBP1 (IntAct) [PMID 32774160]; PBDC1 (IntAct) [PMID 32774160]; PCBP2 (IntAct) [PMID 32774160]; PFKP (IntAct) [PMID 32774160]; PFN1 (IntAct) [PMID 32774160]; PGD (BioGRID) [PMID 26344197]; PIK3CD (BioGRID) [PMID 22798525]; PIP (IntAct) [PMID 32774160]; PLIN3 (IntAct) [PMID 32774160]; PLS3 (BioGRID) [PMID 26344197]; PNPT1 (IntAct) [PMID 32774160]; POLDIP2 (IntAct) [PMID 32774160]; POLR2H (IntAct) [PMID 32774160]; POT1 (IntAct/BioGRID) [PMID 21044950]; PPIA (IntAct) [PMID 32774160]; PPIB (BioGRID) [PMID 26344197].
TAGLN interacts with PPP1R12A (IntAct) [PMID 32774160]; PRDX5 (IntAct) [PMID 32774160]; PRKCD (HPRD) [PMID 11053353]; PRPF31 (IntAct) [PMID 32774160]; PRPS1 (IntAct) [PMID 32774160]; PSMC6 (IntAct) [PMID 32774160]; PSMD3 (IntAct) [PMID 32774160]; PSMD9 (IntAct) [PMID 32774160]; PSME1 (IntAct) [PMID 32774160]; PYCR1 (IntAct) [PMID 32774160]; PYGL (IntAct) [PMID 32774160]; RAB14 (IntAct) [PMID 32774160]; RAB2A (IntAct) [PMID 32774160]; RAB35 (IntAct) [PMID 32774160]; RAB8A (IntAct) [PMID 32774160]; RABL6 (IntAct) [PMID 32774160]; RACK1 (IntAct) [PMID 32774160]; RANBP1 (IntAct) [PMID 32774160]; RBIS (IntAct) [PMID 32774160]; RBM27 (BioGRID) [PMID 22939629]; RBM4 (IntAct) [PMID 32774160]; RBMXL1 (IntAct) [PMID 32774160]; RBX1 (IntAct) [PMID 32774160]; RFC4 (IntAct) [PMID 32774160]; RNF14 (BioGRID) [PMID 17082327].
TAGLN interacts with RNH1 (IntAct) [PMID 32774160]; RPA3 (IntAct) [PMID 32774160]; RPL17 (IntAct) [PMID 32774160]; RPL27 (IntAct) [PMID 32774160]; RPL28 (IntAct) [PMID 32774160]; RPL36 (IntAct) [PMID 32774160]; RPL37A (IntAct) [PMID 32774160]; RPL39 (IntAct) [PMID 32774160]; RPL6 (IntAct) [PMID 32774160]; RPL7A (IntAct) [PMID 32774160]; RPL9 (IntAct) [PMID 32774160]; RPL9P7 (IntAct) [PMID 32774160]; RPL9P8 (IntAct) [PMID 32774160]; RPS16 (IntAct) [PMID 32774160]; RPS17 (IntAct) [PMID 32774160]; RPS27L (IntAct) [PMID 32774160]; RTCA (IntAct) [PMID 32774160]; S100A9 (IntAct/BioGRID) [PMID 17353931]; SAMHD1 (IntAct) [PMID 32774160]; SARNP (IntAct/BioGRID) [PMID 22939629, 32774160]; SCAND1 (IntAct) [PMID 32774160]; SCARF1 (IntAct) [PMID 32774160]; SDHA (IntAct) [PMID 32774160]; SET (IntAct) [PMID 32774160]; SF1 (BioGRID) [PMID 22939629].
TAGLN interacts with SF3A3 (IntAct) [PMID 32774160]; SF3B6 (IntAct) [PMID 32774160]; SHMT2 (IntAct) [PMID 32774160]; SKP1 (IntAct) [PMID 32774160]; SMAP2 (BioGRID) [PMID 35831314]; SMTN (IntAct) [PMID 32774160]; SNCA (BioGRID) [PMID 36634849]; SNRPD2 (IntAct) [PMID 32774160]; SNX12 (BioGRID) [PMID 26344197]; SNX3 (BioGRID) [PMID 26344197]; SPRR1B (IntAct) [PMID 32774160]; SPTAN1 (IntAct) [PMID 32774160]; SRP72 (IntAct) [PMID 32774160]; SRPRB (BioGRID) [PMID 22939629]; SRSF5 (IntAct) [PMID 32774160]; STAU1 (BioGRID) [PMID 36232890]; STIP1 (BioGRID) [PMID 26344197]; STRBP (IntAct) [PMID 32774160]; STT3A (IntAct) [PMID 32774160]; SUB1 (IntAct) [PMID 32774160]; SUGP1 (BioGRID) [PMID 22939629]; TARDBP (IntAct) [PMID 32774160]; THYN1 (IntAct) [PMID 32774160]; TIA1 (IntAct) [PMID 32774160]; TIMM21 (IntAct) [PMID 32774160].
TAGLN interacts with TINF2 (IntAct/BioGRID) [PMID 21044950]; TM4SF1 (IntAct) [PMID 32774160]; TMA7 (IntAct) [PMID 32774160]; TMED2 (IntAct) [PMID 32774160]; TMEM200B (IntAct) [PMID 32774160]; TNPO1 (IntAct) [PMID 32774160]; TOP3B (BioGRID) [PMID 35748872]; TPD52 (IntAct) [PMID 32774160]; TPI1 (IntAct) [PMID 32774160]; TPM4 (IntAct) [PMID 32774160]; TRAP1 (IntAct) [PMID 32774160]; TRMT112 (IntAct) [PMID 32774160]; TSPO (IntAct) [PMID 32774160]; TTC19 (IntAct) [PMID 32774160]; TUBA1A (IntAct) [PMID 32774160]; UBXN1 (IntAct) [PMID 32774160]; UCHL3 (BioGRID) [PMID 26344197]; UGDH (IntAct) [PMID 32774160]; UQCRQ (IntAct) [PMID 32774160]; USP14 (IntAct) [PMID 32774160]; WBP11 (IntAct) [PMID 32774160]; XPO1 (IntAct) [PMID 32774160]; YARS1 (IntAct) [PMID 32774160]; YKT6 (BioGRID) [PMID 26344197]; ZPR1 (IntAct) [PMID 32774160].
TAGLN interacts with ZRANB1 (BioGRID) [PMID 35944360].